Organism: Homo sapiens
Source: Harmonizome dataset GeneRIF Biological Term Annotations
Set type: biological term
Association: gene-biological term associations from literature-supported statements describing functions of genes
Measurement: association by literature curation

Genes (20):
- ABL1 (ABL proto-oncogene 1, non-receptor tyrosine kinase)
- AICDA (activation induced cytidine deaminase)
- ANPEP (alanyl aminopeptidase, membrane)
- BCR (BCR activator of RhoGEF and GTPase)
- CDKN2A (cyclin dependent kinase inhibitor 2A)
- CDKN2B (cyclin dependent kinase inhibitor 2B)
- CXCL12 (C-X-C motif chemokine ligand 12)
- CXCR4 (C-X-C motif chemokine receptor 4)
- FGG (fibrinogen gamma chain)
- FH (fumarate hydratase)
- IKZF1 (IKAROS family zinc finger 1)
- JAK2 (Janus kinase 2)
- KIF11 (kinesin family member 11)
- LCN2 (lipocalin 2)
- MIR217 (microRNA 217)
- PDGFRB (platelet derived growth factor receptor beta)
- PSEN1 (presenilin 1)
- SERPINF2 (serpin family F member 2)
- SFRP1 (secreted frizzled related protein 1)
- VEGFA (vascular endothelial growth factor A)

Gene list: philadelphia
